# cataract 48

Organism: Xenopus tropicalis
Source: Alliance of Genome Resources disease annotations
Evidence codes: IEA electronic annotation

A cataract that has material basis in homozygous mutation in the DNMBP gene on chromosome 10q24 and is characterized by infantile or early-childhood cataracts and visual impairment.

Associated genes (2):
- dnmbp (dynamin binding protein): implicated via orthology, IEA based on DNMBP (Hsa)
- tiam1 (T cell lymphoma invasion and metastasis): implicated via orthology, IEA based on sif (Dme)

Identifier: DOID:0070354
Synonyms: CTRCT48; DNMBP-RELATED CONDITION
Parent terms: is a autosomal recessive disease; is a cataract
